Transcription factor: ZFAT (zinc finger and AT-hook domain containing)
Species: Homo sapiens
Database: ChEA3 tissue library, urinary
Content: genes co-expressed with the factor in samples of this tissue

Co-expressed genes (300):
GNAT3, SH3BP5, TRAV8-5, COL6A4P1, AC090954.5, CAPN7, CAVIN2, RP11-218E15.1, GRAPL, CDYL2, SLC26A1, RBSN, ACSM5, CRADD, SPAAR, SELENON, VWFP1, AC007875.2, RP11-322E11.6, MRPS25, RPS3AP53, NR2C2, GOLGA2, CAPN3, MYLK4,
AC073850.6, L3HYPDH, BPHL, TANGO6, IGSF22, MLYCD, NAA60, TEKTL1, FGD5, BPI, TRGV3, PDPK1, FLVCR2, ACOT6, LAP3, KCTD21, PLA2G15, CD36, SUGT1P1, PINK1, SETMAR, CHRM1, CTD-2666L21.1, CLUHP3, GBGT1,
HHIP, BCR, PRSS51, ARHGEF15, PDXDC1, TMED6, GPR146, C14orf180, TRPV2, RP11-397G17.1, KRTAP5-11, OFD1P6Y, SEC16B, DPYS, VENTXP6, RP11-43F13.1, PDPK2P, UBXN8, LRRC37A6P, ST7, OR6E1P, IQSEC3, RP11-119J18.1, ABCC6P1, AC130709.1,
VPS11, RP5-875O13.6, ZNF839, FAM86B2, THTPA, UNC13B, RP11-50E11.2, CCDC196, ST3GAL1, CCPG1, RP11-307N16.6, HEXA, RNASE4, ACKR5, RP11-73B2.6, MTTP, OR2A1, CPT2, ASB15, RP11-111F5.5, RP11-903H12.5, POM121L9P, TUBAL3, RP11-100G15.12, AC090958.5,
RP11-407P15.1, FHAD1, ZBTB45P1, LRRC37A11P, RP11-134E15.1, ELOA3BP, GRM5, RP11-343C2.9, OR52V1P, RP11-17M15.2, AC004381.8, ANKRD62P1, AC023908.1, KRT18P12, RP11-119D9.4, LMO7DN, DBH, HNRNPA1P7, NUDT7, RP11-10K17.3, CYP2G1P, RP11-697N18.3, ORAI3, DYNLT5, RP11-505K9.4,
AC144568.4, NR2E3, CYP4F25P, TRIM26BP, RP11-23J9.6, WASHC2FP, BMS1P21, RP11-403I13.9, OGFOD2, RP13-210D15.4, HMGN2P28, RAB43, RP3-511B24.5, OR51K1P, XX-FW81066F1.2, SH3TC1, CLDN34, FAM91A1, RP11-84A14.6, RPL23AP51, RP5-937E21.8, SRP54-AS1, CTD-2285G11.1, HMGN2P27, SMIM10L2A,
RP11-605P22.1, NINJ2, RPS3AP34, RP11-157L3.6, CH17-13I23.3, CEP164P1, ASRGL1, PGBD4P3, MIPEP, RP11-369J21.13, RP11-475I24.9, RP11-262H14.11, IGKJ2, OR2A42, RP11-23J9.7, GLYCTK, ETNK2, ENPP7P3, PGA5, GALNT11, CR848007.2, ANTXRL, RP11-343C2.7, HECW1, MEI4,
AC007389.1, MLIP, FIGNL2, PFN1P3, CTXND1, ANG, SMIM10L2B, ZNF705A, ACR, DLGAP2, PTCHD3P1, MISFA, PKD1L3, XXBAC-BPG181B23.6, BMS1P7, RP11-20P5.2, RP11-236F9.2, ANTXRLP1, RP11-193F5.4, PDE4DIPP4, RAB40AL, RNF186, GJC3, CALM1, RP11-104G3.2,
RP4-614O4.11, GHRL, NXF5, YTHDF3, RP11-141C7.5, TRGV1, PSPC1P1, AC007272.3, R3HDML, H3P4, OR7E47P, SIGLEC22P, RP11-100G15.10, CCDC180, SORD2P, RP11-260N14.1, RP11-146B14.1, ESRRAP2, OR5AH1P, LRRC37A17P, CIAPIN1P, FAM90A12, CC2D2B, WASHC2EP, RP1-172N19.1,
GLUD1P6, FAM187B2P, OR3A3, AC213203.1, C6orf47, LGALS9DP, ENPP7P8, IQCH, RP11-1223D19.2, AC005041.11, RNASE3, RP11-141C7.2, MMP24OS, RP11-204M4.2, NPPA, ZNF705EP, SCAMP1, RP11-214K3.25, GRIFIN, DEFB109D, PPP1R2P1, RP11-58C22.1, OPLAH, RP11-727A23.1, AGAP13P,
RP11-307F22.2, GPAA1P1, RP11-480I12.9, LA16C-306E5.2, AC016582.2, LRRC32, AC093724.2, LILRA3, SNAPC5P1, RPS21P4, TAS2R12P, RP11-346J10.2, REP15, GCSHP3, RP11-586K12.13, ABHD16A, CTD-2313N18.7, RP11-474N8.9, CTXN2, PCBP2, PTP4A1P6, RP1-172H20.4, MRPL35P3, GJA5, NFATC3,
MIPEPP3, RP1-302G2.5, RP11-885B4.2, KIAA0040, RP11-522B15.6, CSNK1G1, RP11-702H23.2, RP11-382B18.5, NUPR2, RP3-465N24.5, CHRNB2, RP11-119F19.4, VMA12, GJA9, SMURF2P1, STRIP1, AP002884.2, AC018804.6, ERICH6, PFN1P8, SMIM2, HEATR4, TMEM139, SERGEF, HMGN2P36
